nitrobenzene metabolic process
Homo sapiens, Gene Ontology annotations

The chemical reactions and pathways involving nitrobenzene (nitrobenzol), a derivative of benzene with an NO2 group attached to the ring. It is a yellow aromatic liquid used in perfumery and manufactured in large quantities in the preparation of aniline.

Identifier: GO:0018916
Synonyms: nitrobenzene metabolism
Parent terms: is a benzene-containing compound metabolic process
Aspect: biological process
Evidence codes: IDA direct assay; IEA electronic annotation

Genes annotated directly (3):
- GSTM1 (glutathione S-transferase mu 1): involved in, IDA PMID:8373352; IEA
- GSTM2 (glutathione S-transferase mu 2): involved in, IDA PMID:2034681; IDA PMID:8373352; IEA
- GSTM3 (glutathione S-transferase mu 3): involved in, IDA PMID:8373352
